Organism: Mus musculus
Source: Gene Ontology annotations
Aspect: biological process
Evidence codes: IEA electronic annotation

Genes annotated directly (1):
- Tefm: involved in, IEA

GO term: transcription elongation by mitochondrial RNA polymerase
The extension of an RNA molecule after transcription initiation and promoter clearance at mitochondrial promoter by the addition of ribonucleotides catalyzed by a mitchondrial RNA polymerase.
Identifier: GO:0006392
Synonyms: RNA elongation from mitochondrial promoter; transcription elongation from mitochondrial promoter
Parent terms: is a mitochondrial RNA metabolic process; is a DNA-templated transcription elongation; part of mitochondrial transcription
